Organism: Homo sapiens
Source: Harmonizome dataset DisGeNET Gene-Disease Associations
Set type: disease
Association: gene-disease associations curated from genetic association studies
Measurement: genetic association by data aggregation from genome-wide association and other genetic association studies

Genes (16):
- UGT1A7 (UDP glucuronosyltransferase family 1 member A7)
- F7 (coagulation factor VII)
- UGT1A10 (UDP glucuronosyltransferase family 1 member A10)
- UGT1A4 (UDP glucuronosyltransferase family 1 member A4)
- UGT1A5 (UDP glucuronosyltransferase family 1 member A5)
- UGT1A3 (UDP glucuronosyltransferase family 1 member A3)
- HNF1A (HNF1 homeobox A)
- TTC4 (tetratricopeptide repeat domain 4)
- UGGT1 (UDP-glucose glycoprotein glucosyltransferase 1)
- UGT1A1 (UDP glucuronosyltransferase family 1 member A1)
- UGT1A9 (UDP glucuronosyltransferase family 1 member A9)
- UROD (uroporphyrinogen decarboxylase)
- UGT1A8 (UDP glucuronosyltransferase family 1 member A8)
- UGT1A6 (UDP glucuronosyltransferase family 1 member A6)
- SLC35A2 (solute carrier family 35 member A2)
- ALB (albumin)

Gene set: Crigler Najjar Syndrome
Link: https://www.disgenet.org/browser/0/1/0/C2931132
